# ZNF878 (zinc finger protein 878)

Organism: Homo sapiens
Source: ChEA3 tissue library, skin
Content: genes co-expressed with the factor in samples of this tissue

Co-expressed genes (300):
CTD-2006C1.10, RP11-776K3.1, PPP1R2P1, TMEM167AP1, RP11-111F5.6, RP11-11M20.2, RPL23AP94, BNIP3P25, SH3GL2, SKOR1, RP5-1173I20.1, GLULP6, RP11-440D17.5, RP11-351O1.4, DUX4L27, AC011530.4, DUX4L37, RP11-814E24.3, RP11-163O19.8, RBPJP5, AC138645.1, BRIX1P1, RP11-91P24.1, TBX19, RP11-203F10.1,
FAM187A, CTC-512J14.5, SNRPN, RP4-669P10.19, CTD-2623H2.7, SALL4, LIN28A, CECR2, CRIPTO, RP11-182I10.2, BEND4, TRIM71, DNMT3B, STMN4, BNIP3P9, CRYGEP, CTD-2561J22.2, USP44, RP5-1155K23.4, VASH2, GRID2, LIN28B, FZD5, L1TD1, GCSHP3,
MYL6P4, ADD2, ACVR2B, KLKB1, ZFP42, TET1, CRIP3, TUNAR, SEPHS1, RNF182, PRDM14, VRTN, ZDHHC19, SEMA6A, NLN, UGP2, RIMS4, TAFA4, NR6A1, RP11-802O23.4, CFAP95, ARID3B, NANOG, RP11-240B13.2, PRM1,
ZIC3, KCNK12, CTD-2122P11.1, OBSCN-AS1, CALB1, UNC5D, NMRK2, AC009237.11, IGF2BP1, PLGLA, MYL12AP1, MSH2, KIF1A, ABCB10P1, SYT1, RAB17, PHC1, TRAM1L1, IL17RD, SYT6, AC124312.1, OGDHL, RP11-510M2.7, EIF4A2P5, RP11-554D14.2,
JADE1, TUBB2B, MPP2, LEFTY1, JARID2, RAB3C, LINC02572, KLHDC7A, AASS, ANKRD18CP, FAM169A, RP11-168P6.2, RP11-277E18.2, LARP7, GABRB3, RCOR2, GDF3, N4BP3, CER1, KIF5C, PIM2, SALL2, NODAL, LEFTY2, CAMKV,
PDZD4, ARL5AP2, C13orf42, RAB15, SLC25A1P5, RPL39L, GABRA5, COX6CP12, RP11-510M2.4, CNTNAP2, DPPA4, GALNT17, POLR3G, PHC1P1, FGFR4, PIPOX, ORC1, PROKR1, IGF2BP3, ZNF525, CHEK2, PODXL, ZNF732, WNK3, KLHL23,
BNIP3P22, DUX4L50, ZNF571, MRPL15P1, CBX2, OTX2, GRPR, SINHCAF, BUB1B, ZIC5, ERVV-2, RASL11B, JAKMIP2, DOLPP1, CENPVL1, RP11-141O19.1, PDE9A, MTND4P13, RP1-152L7.9, YBX2, KDM1A, LL0XNC01-16G2.1, TRIM24, ZNF724, HSP90AB1,
MSANTD3-TMEFF1, ZSCAN10, CRYGB, KIRREL2, STRBP, TERF1, SCN4A, MIS18BP1, METTL24, FAM131B, CHST4, USP28, CACNA1I, DMRTB1, PIF1, MTND4P10, IGSF21, CBS, NAP1L3, KLHL7, PIWIL2, KCNG3, PLAAT5, NANOGP8, NLGN4X,
LA16C-349E11.1, CHEK1, CTD-2349B8.1, B3GNT7, OR3A2, DGKK, PMPCA, LRRC3B, CD24, UNC13A, MDN1, ABCB10P4, MYCLP1, CCDC92B, SUPT20HL2, SIX4, PFAS, MCRIP2P1, RP11-34P13.16, SLC7A3, PSIP1, TRIM28, DPYSL3, TMEM178B, RP11-420K14.3,
ADCY2, H1-6, ANOS1, UBE2CP1, CNMD, GBA1LP, XRCC5, GFPT2, VWDE, SET, TEX15, RNF2P1, ZDHHC22, GLDC, KDM5B, FAM220CP, CEBPZ, H2BC9, JPH3, SV2A, PRKCQ, SLC2A14, ALPK3, RP11-101O6.2, ACLY,
ANKRD24, SCAMP5, ROR1, SMARCA5, SPATA8, USP9X, SNAI3, SLC2A3, APELA, ZNF92, CALCR, NUP155, ZNF730, KBTBD8, NIPSNAP1, RP1-302G2.5, LAPTM4B, PHF21B, PAICS, PLA2G3, NUP205, MSH6, PRSS44P, RP11-397K18.1, RP11-212P7.1,
RP11-344N10.4, CPNE9, GULP1, NKAIN1, PRSS46P, DPPA5, PCDHA11, HSPD1, HSPA4, PPP1CC, EPHA1, NNAT, WBP11, NPM1, ZNF143, ZNF589, DUX4L9, KNOP1, TRAPPC6A, MSX2P1, TBX22, ZNF850, GABRQ, AC104131.1, GAL3ST3
